Organism: Homo sapiens
Source: Harmonizome dataset GO Biological Process Annotations
Set type: biological process
Association: gene-biological process associations from curated gene annotations
Measurement: association by literature curation

Genes (20):
DIABLO UACA PRODH ARL6IP5 ZNF622 PDCD10 STK25 JAK2 PRKCD MELK PML BCL2 CASP3 STK24 GPX1 MAP3K5 CYP1B1 SOD2 PDK1 RNF7

Gene set: intrinsic apoptotic signaling pathway in response to oxidative stress
A series of molecular signals in which an intracellular signal is conveyed to trigger the apoptotic death of a cell. The pathway is induced in response to oxidative stress, a state often resulting from exposure to high levels of reactive oxygen species, and ends when the execution phase of apoptosis is triggered. (Gene Ontology, GO_0008631)
Link: http://amigo.geneontology.org/amigo/term/GO:0008631
